hypericin
Homo sapiens, Harmonizome dataset CTD Gene-Chemical Interactions

A carbopolycyclic compound that has formula C30H16O8. (Chemical Entities of Biological Interest Ontology, CHEBI_5835)

Link: http://ctdbase.org/detail.go?type=chem&acc=C004965
Set type: chemical
Association: gene-chemical associations by manual literature curation
Measurement: association by literature curation

Genes (8):
ABCB1 ABCC1 ALB CYP1A1 CYP3A4 GSTA1 GSTP1 TOP2A
